Organism: Homo sapiens
Source: miEAA, miRBase Seed family mature

microRNAs (1):
- hsa-miR-1915-5p

microRNA set: CCUUGCC
